Organism: Xenopus tropicalis
Source: Alliance of Genome Resources disease annotations
Evidence codes: IEA electronic annotation

Associated genes (1):
- ppcs (phosphopantothenoylcysteine synthetase): implicated via orthology, IEA based on PPCS (Hsa)

Disease: dilated cardiomyopathy 2C
A dilated cardiomyopathy that is characterized by dilated cardiomyopathy of variable severity, with age of onset ranging from 2 to 20 years and that has material basis in homozygous or compound heterozygous mutation in the PPCS gene on chromosome 1p34.
Identifier: DOID:0081159
Synonyms: CMD2C; PPCS-RELATED CONDITION
Parent terms: is a autosomal recessive disease; is a dilated cardiomyopathy
